Photosensitivity Disorders
Homo sapiens, Harmonizome dataset HuGE Navigator Gene-Phenotype Associations

Set type: phenotype
Association: gene-phenotype associations by automated GWAS curation
Measurement: genetic association by text-mining

Genes (12):
MDGA2, MC1R, XRCC1, TNF, BRD2, HLA-DRB1, HLA-B, GSTM1, GSTP1, HLA-G, GSTT1, HLA-A
